microRNA set: MYL6P1
Species: Homo sapiens
Database: miEAA, NPInter mature

microRNAs (1):
- hsa-miR-433-3p
